Gene set: add
Species: Homo sapiens
Database: Harmonizome dataset GeneRIF Biological Term Annotations
Set type: biological term
Association: gene-biological term associations from literature-supported statements describing functions of genes
Measurement: association by literature curation

Genes (137):
ABCB1, ABCB6, ADAR, ALDH1A1, ALDH3A2, APLN, APOA5, APP, AR, ATF4, ATM, ATP2A2, ATRX, B2M, BCL2, BDNF, BEST1, BRAF, BSG, CALCA, CAV1, CCL20, CCL4, CCND1, CCNE1,
CCR6, CD1D, CDK4, CDKN2A, CEACAM5, CGA, CLN6, COMT, CRP, CTNS, CXCL13, CXCR4, CXCR5, CYP7A1, DMBT1, EDN1, EGFR, ESPN, ESR1, EYA1, EZH2, F10, F8, FANCI, FBN1,
FGF21, FLT3, FMR1, FTO, GALNT5, GAPDH, GATA6, GIMAP5, GRN, HIF1A, HLA-B, HTR1A, HTR2A, IGF1, IGF2, IL17A, IL4, IRF4, IRF5, IRF8, ITM2B, JAK2, KCNJ3, KIR2DL5A, KIR2DL5B,
KLF12, KLK2, KLK3, KRAS, LRRK2, MAOB, MECP2, MEFV, MIR100, MIR122, MIR125A, MIRLET7A2, MKI67, MMP13, MMP2, MMP3, MMP9, MVK, MYD88, NAMPT, NCF1, NKX3-1, NOTCH1, NPM1, NUCLEOLIN,
PDE6H, PECAM1, PGAP1, PHKG2, PIK3CA, PKM, PLA2G7, PLAUR, PML, POLG, POLR3H, PPARG, PPARGC1A, PROC, PTEN, PYGM, RAB3B, RNASE3, RRM2, SAT1, SERPINE1, SETD7, SLC18A2, SLC23A1, SLC25A5,
SLC4A11, SLC6A3, SP1, STAT1, SYNE1, TBC1D20, TGM1, TMEM18, TNFSF11, TP53, TUBA1B, VIM
